# mesenchymal to epithelial transition involved in metanephros morphogenesis

Organism: Homo sapiens
Source: Gene Ontology annotations
Aspect: biological process
Evidence codes: IEA electronic annotation; IEP expression pattern; ISS sequence or structural similarity

A transition where a mesenchymal cell establishes apical/basolateral polarity,forms intercellular adhesive junctions, synthesizes basement membrane components and becomes an epithelial cell that will contribute to the shaping of the metanephros.

Genes annotated directly (6):
- GDNF (glial cell derived neurotrophic factor): involved in, IEA
- GREM1 (gremlin 1, DAN family BMP antagonist): involved in, IEA
- PAX2 (paired box 2): involved in, ISS
- PAX8 (paired box 8): involved in, IEP PMID:8861958
- SALL1 (spalt like transcription factor 1): involved in, IEP PMID:11511981; IEA
- SIX2 (SIX homeobox 2): involved in, ISS; IEA

Further genes annotated to more specific terms (1):
SMO

Identifier: GO:0003337
Parent terms: is a epithelial cell differentiation involved in kidney development; is a mesenchymal to epithelial transition; part of metanephric renal vesicle morphogenesis
Child terms with annotated genes: mesenchymal to epithelial transition involved in metanephric renal vesicle formation (1)
